# attachment of meiotic spindle microtubules to kinetochore

Organism: Macaca mulatta
Source: Gene Ontology annotations
Aspect: biological process
Evidence codes: IEA electronic annotation

The cellular process in which spindle microtubules become physically associated with the proteins making up the kinetochore complex in meiosis.

Genes annotated directly (1):
- KNL1 (kinetochore scaffold 1): involved in, IEA

Identifier: GO:0051316
Synonyms: attachment of spindle microtubules to meiotic chromosome
Parent terms: is a attachment of spindle microtubules to kinetochore; is a meiotic cell cycle process; part of meiotic metaphase chromosome alignment
